Organism: Mus musculus
Source: RegNetwork

Targets (12):
- Pdyn (prodynorphin)
- Fosb (Fos B proto-oncogene, AP-1 transcription factor subunit)
- Bcl2 (B cell leukemia/lymphoma 2)
- Aqp2 (aquaporin 2)
- Arc (activity regulated cytoskeletal-associated protein)
- Mcl1 (myeloid cell leukemia sequence 1)
- Fos (Fos proto-oncogene, AP-1 transcription factor subunit)
- Bdnf (brain derived neurotrophic factor)
- Npy (neuropeptide Y)
- Crh (corticotropin releasing hormone)
- Pcna (proliferating cell nuclear antigen)
- Mitf (melanogenesis associated transcription factor)

Regulator: Creb3l2 (cAMP responsive element binding protein 3-like 2)
